autosomal dominant dyskeratosis congenita 3
Danio rerio, Alliance of Genome Resources disease annotations

A dyskeratosis congenita that has material basis in an autosomal dominant mutation of the TINF2 gene on chromosome 14q12.

Identifier: DOID:0070018
Synonyms: DKCA3
Parent terms: is a Autosomal Dominant Dyskeratosis Congenita
Evidence codes: IEA electronic annotation

Associated genes (2):
- tinf2 (TERF1 (TRF1)-interacting nuclear factor 2): implicated via orthology, IEA based on TINF2 (Hsa)
- zgc:113263 (zgc:113263): implicated via orthology, IEA based on TINF2 (Hsa)
